Organism: Mus musculus
Source: CellMarker 2.0
Tissue: Mammary gland
Condition: Breast Cancer

Marker genes (1):
- Erbb2 (erb-b2 receptor tyrosine kinase 2): reported as HER2; experiment (PMID 32732224)

Cell type: Cancer cell, Mammary gland, Breast Cancer
Cell Ontology: CL:0001064
Papers: Stimulation of Oncogene-Specific Tumor-Infiltrating T Cells through Combined Vaccine and 伪PD-1 Enable Sustained Antitumor Responses against Established HER2 Breast Cancer. Clinical cancer research : an official journal of the American Association for 2020 (PMID 32732224)
